ZNF251 (zinc finger protein 251)
Homo sapiens, ChEA3 tissue library, cervix

Content: genes co-expressed with the factor in samples of this tissue

Co-expressed genes (300):
TOP3B, LRP6, CSPP1, IL11RA, HPS4, SYT17, RNF215, PLA2G6, LUC7L, GALT, CCDC93, RRAGB, WDR19, PTBP2, ZNF195, SLC2A3P2, DGCR6, CLCN2, TAS2R63P, ATM, TAF1D, TTC14, NAT9, EIF4A2, GOLGB1,
ETNK1, MRI1, FNBP4, CREBZF, ERCC3, PRTG, ZNF248, PNPLA3, DNAJC22, GGA1, VPS13C, TRMU, GSTT1, RAB17, TRPM7, SLC35F5, UGGT2, LZTR1, ZNF324, SLC25A27, FOXL2NB, KLHL15, UBN2, ANKS3, MPP3,
ZFYVE27, BIRC6, WDR33, IFT140, RBM6, KIAA0753, SLC4A7, INPP5K, ZNF558, TRAF5, STAG3L5P, BRWD1, SUPT7L, FZD3, PTPN4, DDX17, TAS2R15P, L3MBTL1, ITPR2, PAPPA, UBR5, ANKRD36, ZNF446, BCL6B, ADGRG2,
MUM1, SETD6, SNX18P1Y, FAM227A, PPM1L, TRIM3, CHKB, MPDZ, PTCD3, FAM219B, SHPRH, RSRP1, MZF1, WDR11, FZD4, MARCHF6, RCOR3, ARVCF, AL356585.1, AL356585.2, DPY19L3, CORO6, MRE11, LPIN1, NINL,
TAS2R20, CNTNAP4, ESYT3, ZBED5, PGAP1, ODF2L, TMEM131L, AHSA2P, DPH7, CCDC57, SLC2A11, PCNX1, UNC13A, ALPK2, MACF1, RECQL5, OTUD3, SEC31B, HERC1, SMCHD1, APBB3, HEATR5B, ZNF623, MAMDC2, IGF2R,
SCO1, LRP5L, NSMCE4A, TGFBR3, SUGP2, ZDBF2, VPS13A, AC026348.1, RBM12B, UGGT1, INSR, ZNF621, ICE1, DDX5, TAS2R50, ATR, TMEM44, NDEL1, RP11-160A9.3, NR2C2, MBTD1, DZIP1L, VWDE, GOLGA2P5, HERC2P3,
EZH1, MDN1, VAMP1, RP11-797J4.1, CCT6A3P, TSC1, TUT4, WDR59, EXTL1, ACAD8, ATAD1, RP11-506H20.2, HEMK1, HERC2P2, TCTN1, SNX13, KIFC2, WDR27, TYSND1, REV1, ZKSCAN8, BLTP1, SLC43A1, TMEM181, BTAF1,
CBLIF, IFT172, RP11-384B12.2, RBM5, DDX11, PPFIBP2, PDP2, ANKRD23, TLL1, GBA2, PRP4K, SMG1P5, SMYD4, MTMR9LP, GAPDHP42, PCOLCE2, ATP11C, SLC11A2, ZBTB37, REV3L, RP11-22B23.1, RBM22P4, FBXO17, ANGPTL5, PHF14,
OR4F21, PDE10A, RBM33, FAM185A, RNPC3, SLC25A36, TAS2R64P, TAS2R14, ZNF692, CHD6, TAS2R19, UST, SREK1, POTEI, MOV10, SEMA6D, CCNJP2, ZNF696, CDK13, IQCB1, ENTPD4, FLVCR1, IRGQ, RP11-491H9.3, HERC2P9,
TAS2R31, ATRIP, HSD17B1, ZDHHC17, ANAPC5, PRKDC, NFYAP1, NUDT13, ZBTB40, RP11-107K17.2, AC073069.2, FAM13B, PANK3, LONRF3, P3H1, USP34, TAS2R30, TMEM135, CCDC66, RNF138P1, JRK, CHRND, CCDC144BP, ZFTRAF1, SCML1,
MRPS25, CEP295, S100PBP, RIF1, BSN, TAS2R3, NR6A1, KLHDC2, WASH6P, PHLPP2, DCAF8, CAMK2G, MSANTD2, RIC8B, CCDC14, CPNE8, MGA, SNX25, CDK5RAP3, RABGGTB, PLCXD1, BBS1, CLHC1, DST, ZDHHC23,
TAS2R4, ALG10B, MSI2, PILRB, TARBP1, CEP95, BICD1, HECTD2, DOP1A, CHD9, CLDN20, DGKE, PRPF39, C2CD2L, COL11A2, CEP350, SKIC2, ARHGAP39, NAGLU, B4GALNT4, RP11-39E3.5, TEX56P, SPICE1, TRAIP, KNTC1
